Set: Retinal Progenitor Cells
Species: Homo sapiens
Database: Enrichr library PanglaoDB Augmented 2021
Set type: marker genes of a cell type
Resource: https://panglaodb.se/

Genes (112):
- CDK5R2 (cyclin dependent kinase 5 regulatory subunit 2)
- RND2 (Rho family GTPase 2)
- CRABP1 (cellular retinoic acid binding protein 1)
- CCDC177 (coiled-coil domain containing 177)
- SLC35F1 (solute carrier family 35 member F1)
- KCNQ2 (potassium voltage-gated channel subfamily Q member 2)
- CASKIN1 (CASK interacting protein 1)
- ADGRL3 (adhesion G protein-coupled receptor L3)
- GAP43 (growth associated protein 43)
- NOL4 (nucleolar protein 4)
- STOX2 (storkhead box 2)
- CACNA1B (calcium voltage-gated channel subunit alpha1 B)
- UNC13A (unc-13 homolog A)
- ELAVL3 (ELAV like RNA binding protein 3)
- TAGLN3 (transgelin 3)
- LGR5 (leucine rich repeat containing G protein-coupled receptor 5)
- SEMA5B (semaphorin 5B)
- ZNF423 (zinc finger protein 423)
- SAG (S-antigen visual arrestin)
- PTPRZ1 (protein tyrosine phosphatase receptor type Z1)
- NR2E1 (nuclear receptor subfamily 2 group E member 1)
- IGDCC4 (immunoglobulin superfamily DCC subclass member 4)
- PCLO (piccolo presynaptic cytomatrix protein)
- SNAP91 (synaptosome associated protein 91)
- SIX6 (SIX homeobox 6)
- LRRC4C (leucine rich repeat containing 4C)
- PHYHIPL (phytanoyl-CoA 2-hydroxylase interacting protein like)
- SNCB (synuclein beta)
- PAK5 (p21 (RAC1) activated kinase 5)
- NDRG4 (NDRG family member 4)
- LINGO1 (leucine rich repeat and Ig domain containing 1)
- LRP4 (LDL receptor related protein 4)
- RHBDL3 (rhomboid like 3)
- GAL3ST3 (galactose-3-O-sulfotransferase 3)
- LHFPL4 (LHFPL tetraspan subfamily member 4)
- NKAIN1 (sodium/potassium transporting ATPase interacting 1)
- SRRM3 (serine/arginine repetitive matrix 3)
- DPYSL5 (dihydropyrimidinase like 5)
- EFR3B (EFR3 homolog B)
- CACNG5 (calcium voltage-gated channel auxiliary subunit gamma 5)
- CSPG5 (chondroitin sulfate proteoglycan 5)
- EFNB3 (ephrin B3)
- CELF3 (CUGBP Elav-like family member 3)
- GRIK3 (glutamate ionotropic receptor kainate type subunit 3)
- ZNF536 (zinc finger protein 536)
- CSRNP3 (cysteine and serine rich nuclear protein 3)
- GRIA2 (glutamate ionotropic receptor AMPA type subunit 2)
- CPE (carboxypeptidase E)
- MAP6 (microtubule associated protein 6)
- CTNND2 (catenin delta 2)
- CAMKV (CaM kinase like vesicle associated)
- TMEM179 (transmembrane protein 179)
- SLC8A2 (solute carrier family 8 member A2)
- MEGF10 (multiple EGF like domains 10)
- ID4 (inhibitor of DNA binding 4)
- KIF1A (kinesin family member 1A)
- MAPK4 (mitogen-activated protein kinase 4)
- TMEM151B (transmembrane protein 151B)
- TUBB2B (tubulin beta 2B class IIb)
- NCAN (neurocan)
- PURG (purine rich element binding protein G)
- ANK2 (ankyrin 2)
- APLP1 (amyloid beta precursor like protein 1)
- SIX3 (SIX homeobox 3)
- CRHR1 (corticotropin releasing hormone receptor 1)
- PCDH8 (protocadherin 8)
- MAPK8IP2 (mitogen-activated protein kinase 8 interacting protein 2)
- TMEM200C (transmembrane protein 200C)
- NOTCH1 (notch receptor 1)
- RGS8 (regulator of G protein signaling 8)
- GALNT13 (polypeptide N-acetylgalactosaminyltransferase 13)
- NOVA2 (NOVA alternative splicing regulator 2)
- CNTFR (ciliary neurotrophic factor receptor)
- SALL3 (spalt like transcription factor 3)
- SCRT1 (scratch family transcriptional repressor 1)
- WNK2 (WNK lysine deficient protein kinase 2)
- BRSK2 (BR serine/threonine kinase 2)
- SOX9 (SRY-box transcription factor 9)
- ERC2 (ELKS/RAB6-interacting/CAST family member 2)
- CLVS2 (clavesin 2)
- MAP1B (microtubule associated protein 1B)
- CADM2 (cell adhesion molecule 2)
- CALB2 (calbindin 2)
- ASTN1 (astrotactin 1)
- OPCML (opioid binding protein/cell adhesion molecule like)
- VSX2 (visual system homeobox 2)
- ABCG4 (ATP binding cassette subfamily G member 4)
- MSI1 (musashi RNA binding protein 1)
- RAX (retina and anterior neural fold homeobox)
- CELF5 (CUGBP Elav-like family member 5)
- INA (internexin neuronal intermediate filament protein alpha)
- PCDH19 (protocadherin 19)
- MMD2 (monocyte to macrophage differentiation associated 2)
- ZDHHC22 (zDHHC palmitoyltransferase 22)
- TMEM59L (transmembrane protein 59 like)
- OTX2 (orthodenticle homeobox 2)
- UNC5D (unc-5 netrin receptor D)
- HPCA (hippocalcin)
- RBP3 (retinol binding protein 3)
- RHO (rhodopsin)
- ADCYAP1R1 (ADCYAP receptor type I)
- REEP2 (receptor accessory protein 2)
- NEFH (neurofilament heavy chain)
- CACNG7 (calcium voltage-gated channel auxiliary subunit gamma 7)
- PAX6 (paired box 6)
- KCNC1 (potassium voltage-gated channel subfamily C member 1)
- ATP1B2 (ATPase Na+/K+ transporting subunit beta 2)
- SULT4A1 (sulfotransferase family 4A member 1)
- PHF21B (PHD finger protein 21B)
- RIMS4 (regulating synaptic membrane exocytosis 4)
- HES1 (hes family bHLH transcription factor 1)
- SOX2 (SRY-box transcription factor 2)
